Organism: Bos taurus
Source: Gene Ontology annotations
Aspect: molecular function
Evidence codes: IBA biological aspect of ancestor; IEA electronic annotation

Genes annotated directly (3):
- PMM2: enables, IEA; IBA
- PMM1: enables, IEA
- LOC782057: enables, IEA

GO term: phosphomannomutase activity
Catalysis of the reaction: alpha-D-mannose 1-phosphate = D-mannose 6-phosphate.
Identifier: GO:0004615
Parent terms: is a intramolecular phosphotransferase activity
